Relations of Homo sapiens CINP in curated interaction databases, through Pathway Commons

CINP interacts with AFG2A (IntAct/BioGRID) [PMID 26472760, 28514442, 33961781]; AFG2B (IntAct/BioGRID) [PMID 28514442, 33961781]; AIRIM (IntAct/BioGRID) [PMID 25416956, 28514442, 32296183, 33961781]; AMOTL2 (IntAct/BioGRID) [PMID 32296183]; APP (BioGRID) [PMID 21832049]; ATR (IntAct/DIP/BioGRID) [PMID 19889979]; ATRIP (IntAct/DIP/BioGRID) [PMID 19889979, 25416956]; BAALC (BioGRID) [PMID 26050649]; BLK (BioGRID) [PMID 33961781]; BLZF1 (IntAct/BioGRID) [PMID 25416956, 31515488, 32296183]; BTBD2 (IntAct/BioGRID) [PMID 32296183]; CCDC112 (IntAct/BioGRID) [PMID 32296183]; CCDC33 (BioGRID) [PMID 32296183]; CDK2 (BioGRID) [PMID 21628470]; CFAP161 (IntAct/BioGRID) [PMID 32296183]; CHMP2A (BioGRID) [PMID 33961781]; CLUAP1 (IntAct/BioGRID) [PMID 16189514, 31515488, 32296183]; COG3 (IntAct/BioGRID) [PMID 32296183]; CSH1 (BioGRID) [PMID 33961781]; CSH2 (BioGRID) [PMID 33961781]; DKKL1 (BioGRID) [PMID 33961781]; FAM161B (IntAct/BioGRID) [PMID 32296183]; FAM174A (BioGRID) [PMID 33961781]; FBF1 (IntAct/BioGRID) [PMID 25416956, 31515488]; FNDC11 (IntAct/BioGRID) [PMID 32296183].
CINP interacts with GAS8 (IntAct/BioGRID) [PMID 32296183]; GOLGA2 (IntAct/BioGRID) [PMID 25416956, 32296183]; HDAC6 (HPRD) [PMID 16189514]; HECTD1 (IntAct/BioGRID) [PMID 28514442, 33961781]; HNRNPD (BioGRID) [PMID 15231747]; INCA1 (IntAct/BioGRID) [PMID 32296183]; KANK2 (IntAct/BioGRID) [PMID 32296183]; KIF7 (IntAct/BioGRID) [PMID 28514442, 33961781]; MAGEA3 (IntAct/BioGRID) [PMID 32296183]; MEOX2 (BioGRID) [PMID 32296183]; MINAR1 (IntAct/BioGRID) [PMID 32296183]; MMADHC (IntAct/BioGRID) [PMID 32296183]; MRPL4 (IntAct/BioGRID) [PMID 26186194, 28514442, 33961781]; MYC (BioGRID) [PMID 35013218]; MYCN (BioGRID) [PMID 35013218]; MZT1 (IntAct/BioGRID) [PMID 32296183]; NDUFB7 (IntAct/BioGRID) [PMID 32296183]; NDUFS7 (BioGRID) [PMID 33961781]; PATJ (BioGRID) [PMID 32296183]; PAX6 (IntAct/BioGRID) [PMID 32296183]; POTEE (IntAct/BioGRID) [PMID 28514442, 33961781]; POU6F2 (IntAct/BioGRID) [PMID 32296183]; PRC1 (IntAct/BioGRID) [PMID 32296183]; PRKN (BioGRID) [PMID 35256949]; PRRX1 (IntAct/BioGRID) [PMID 32296183].
CINP interacts with PSMA1 (IntAct/BioGRID) [PMID 32296183]; RAB27B (BioGRID) [PMID 33961781]; REL (IntAct/BioGRID) [PMID 25416956, 32296183]; SERTAD1 (IntAct/BioGRID) [PMID 32296183]; SNRPD2 (IntAct/BioGRID) [PMID 32296183]; SP2 (IntAct/BioGRID) [PMID 32296183]; SYCE1 (IntAct/BioGRID) [PMID 25416956]; TEPSIN (IntAct/BioGRID) [PMID 32296183]; TIMD4 (BioGRID) [PMID 33961781]; TXNRD3 (IntAct/BioGRID) [PMID 32296183]; XPO1 (BioGRID) [PMID 26673895]; ZBTB42 (IntAct/BioGRID) [PMID 32296183]; ZNF19 (IntAct/BioGRID) [PMID 32296183]; ZNF620 (IntAct/BioGRID) [PMID 32296183].